PD003165
Homo sapiens, Probes & Drugs

Targets (9):
- HTT (huntingtin): biochemical pActivity 4.45
- KMT2A (lysine methyltransferase 2A): biochemical pActivity 4.65
- FBXO3 (F-box protein 3): biochemical pActivity 5.1
- KDM4E (lysine demethylase 4E): biochemical pActivity 4.6
- PKM (pyruvate kinase M1/2): biochemical pActivity 4.6
- DNAB: biochemical pActivity 5.35
- MEN1 (menin 1): biochemical pActivity 4.65
- MAPT (microtubule associated protein tau): biochemical pActivity 5.48
- RAD51 (RAD51 recombinase): biochemical pActivity 5.04
